regulation of neutrophil activation
Homo sapiens, Gene Ontology annotations

Any process that modulates the frequency, rate or extent of neutrophil activation.

Identifier: GO:1902563
Parent terms: is a regulation of leukocyte activation
Regulates: regulates neutrophil activation
Child terms with annotated genes: negative regulation of neutrophil activation (8); positive regulation of neutrophil activation (3)
Aspect: biological process
Evidence codes: IDA direct assay

Genes annotated directly (1):
- PLA2G2A (phospholipase A2 group IIA): involved in, IDA PMID:25082876

Further genes annotated to more specific terms (11):
- CD300A (CD300a molecule)
- CLEC12A (C-type lectin domain family 12 member A)
- FCGR2B (Fc gamma receptor IIb)
- GRN (granulin precursor)
- IL16 (interleukin 16)
- MIR125A (microRNA 125a)
- PLPP6 (phospholipid phosphatase 6)
- PTPN11 (protein tyrosine phosphatase non-receptor type 11)
- PTPN6 (protein tyrosine phosphatase non-receptor type 6)
- SRC (SRC proto-oncogene, non-receptor tyrosine kinase)
- TNF (tumor necrosis factor)
